microRNA set: GAN
Species: Homo sapiens
Database: miEAA, miRTarBase mature

microRNAs (130):
- hsa-miR-101-3p
- hsa-miR-1207-5p
- hsa-miR-124-3p
- hsa-miR-1260a
- hsa-miR-1260b
- hsa-miR-1262
- hsa-miR-1273h-3p
- hsa-miR-1302
- hsa-miR-141-5p
- hsa-miR-150-5p
- hsa-miR-186-3p
- hsa-miR-188-3p
- hsa-miR-1911-3p
- hsa-miR-193b-5p
- hsa-miR-197-3p
- hsa-miR-203b-3p
- hsa-miR-204-5p
- hsa-miR-211-5p
- hsa-miR-2116-3p
- hsa-miR-2467-3p
- hsa-miR-296-3p
- hsa-miR-3117-5p
- hsa-miR-3122
- hsa-miR-3145-3p
- hsa-miR-3153
- hsa-miR-3156-3p
- hsa-miR-3157-5p
- hsa-miR-3163
- hsa-miR-3179
- hsa-miR-3187-3p
- hsa-miR-32-5p
- hsa-miR-340-5p
- hsa-miR-3616-3p
- hsa-miR-3652
- hsa-miR-3662
- hsa-miR-3678-3p
- hsa-miR-378a-5p
- hsa-miR-3908
- hsa-miR-3913-5p
- hsa-miR-3914
- hsa-miR-3928-3p
- hsa-miR-3936
- hsa-miR-3942-5p
- hsa-miR-425-5p
- hsa-miR-4252
- hsa-miR-4279
- hsa-miR-4287
- hsa-miR-4298
- hsa-miR-4299
- hsa-miR-4301
- hsa-miR-4425
- hsa-miR-4430
- hsa-miR-4435
- hsa-miR-4436b-3p
- hsa-miR-4457
- hsa-miR-4468
- hsa-miR-4469
- hsa-miR-4632-5p
- hsa-miR-4635
- hsa-miR-4639-3p
- hsa-miR-4668-5p
- hsa-miR-4680-5p
- hsa-miR-4685-3p
- hsa-miR-4701-3p
- hsa-miR-4701-5p
- hsa-miR-4703-5p
- hsa-miR-4710
- hsa-miR-4713-5p
- hsa-miR-4714-3p
- hsa-miR-4716-5p
- hsa-miR-4731-3p
- hsa-miR-4740-3p
- hsa-miR-4755-3p
- hsa-miR-4763-3p
- hsa-miR-4766-3p
- hsa-miR-4781-3p
- hsa-miR-4793-3p
- hsa-miR-4801
- hsa-miR-508-5p
- hsa-miR-5193
- hsa-miR-532-3p
- hsa-miR-548ao-3p
- hsa-miR-548c-3p
- hsa-miR-548s
- hsa-miR-582-3p
- hsa-miR-582-5p
- hsa-miR-588
- hsa-miR-599
- hsa-miR-600
- hsa-miR-605-5p
- hsa-miR-6072
- hsa-miR-6077
- hsa-miR-6081
- hsa-miR-6512-3p
- hsa-miR-6516-5p
- hsa-miR-652-3p
- hsa-miR-661
- hsa-miR-6720-5p
- hsa-miR-6721-5p
- hsa-miR-6733-5p
- hsa-miR-6735-5p
- hsa-miR-6736-5p
- hsa-miR-6739-5p
- hsa-miR-6742-3p
- hsa-miR-6749-3p
- hsa-miR-6756-5p
- hsa-miR-6766-5p
- hsa-miR-6776-5p
- hsa-miR-6789-3p
- hsa-miR-6790-3p
- hsa-miR-6791-3p
- hsa-miR-6821-3p
- hsa-miR-6829-3p
- hsa-miR-6844
- hsa-miR-6847-5p
- hsa-miR-6849-3p
- hsa-miR-6871-3p
- hsa-miR-6879-5p
- hsa-miR-6891-3p
- hsa-miR-7-5p
- hsa-miR-7158-3p
- hsa-miR-766-3p
- hsa-miR-7703
- hsa-miR-7843-5p
- hsa-miR-7855-5p
- hsa-miR-7977
- hsa-miR-8086
- hsa-miR-92a-1-5p
- hsa-miR-92a-3p
- hsa-miR-92b-3p
